Organism: Homo sapiens
Source: DisGeNET, all sources
Class: Disease or Syndrome

Score 0.3 or more (3):
LGI1, RELN, DEPDC5

Score below 0.1, mostly text-mined (5):
ADAM22, ADGRV1, LLGL1, CRISPLD2, LGI4

Disease: Autosomal Dominant Lateral Temporal Lobe Epilepsy
UMLS: C1838062
